Organism: Homo sapiens
Source: Harmonizome dataset PFOCR Pathway Figure Associations 2024
Set type: pathway
Association: protein-pathway associations extracted from figures in published literature
Measurement: association by literature curation

Genes (7):
- STAT1 (signal transducer and activator of transcription 1)
- JAK2 (Janus kinase 2)
- STAT3 (signal transducer and activator of transcription 3)
- JAK3 (Janus kinase 3)
- TSLP (thymic stromal lymphopoietin)
- JAK1 (Janus kinase 1)
- CRLF2 (cytokine receptor like factor 2)

Gene set: PMC11241568__F2
The JAK–STAT Pathway in Childhood B-Cell Acute Lymphoblastic Leukemia (Pathway Figure Optical Character Recognition, )
Study: PMC11241568
Link: https://pfocr.wikipathways.org/figures/PMC11241568__F2.html
